obsolete cell differentiation involved in pronephros development
Danio rerio, ZFIN single-gene phenotypes, by affected structure or process

OBSOLETE. The process in which relatively unspecialized cells acquire specialized structural and/or functional features that characterize the cells of the pronephros as it progresses from its formation to the mature state.

Identifier: GO:0039014
Synonyms: cell differentiation involved in pronephric kidney development
Aspect: biological process

Genes whose perturbation gives this phenotype (3):
- jag2b (jagged canonical Notch ligand 2b): (disrupted) WT + MO4-jag2b ZDB-PUB-070212-38; (disrupted) WT + MO1-jag2b ZDB-PUB-070212-38
- mib1 (MIB E3 ubiquitin protein ligase 1): (disrupted) mib1<m132/m132> (AB) ZDB-PUB-070212-38
- notch3 (notch receptor 3): (disrupted) WT + MO4-notch3 ZDB-PUB-070212-38
